Organism: Xenopus tropicalis
Source: Alliance of Genome Resources disease annotations
Evidence codes: IEA electronic annotation

Associated genes (14):
- cacna1a (calcium channel, voltage-dependent, P/Q type, alpha 1A subunit): implicated via orthology, IEA based on Cacna1a (Rno)
- cacna1h (calcium channel, voltage-dependent, T type, alpha 1H subunit): implicated via orthology, IEA based on CACNA1H (Hsa)
- cacng2 (calcium channel, voltage-dependent, gamma subunit 2): marker via orthology, IEA based on Cacng2 (Rno)
- cacng3 (calcium channel, voltage-dependent, gamma subunit 3): implicated via orthology, IEA based on CACNG3 (Hsa)
- gabra1 (gamma-aminobutyric acid (GABA) A receptor, alpha 1): implicated via orthology, IEA based on GABRA1 (Hsa)
- gabrb3 (gamma-aminobutyric acid (GABA) A receptor, beta 3): implicated via orthology, IEA based on GABRB3 (Hsa)
- gabrg2 (gamma-aminobutyric acid (GABA) A receptor, gamma 2): implicated via orthology, IEA based on GABRG2 (Hsa)
- glud1 (glutamate dehydrogenase 1): marker via orthology, IEA based on Glud1 (Rno)
- grik1 (glutamate receptor, ionotropic, kainate 1): implicated via orthology, IEA based on GRIK1 (Hsa)
- hcn1 (hyperpolarization activated cyclic nucleotide gated potassium channel 1): implicated via orthology, IEA based on Hcn1 (Rno)
- htr7 (5-hydroxytryptamine (serotonin) receptor 7, adenylate cyclase-coupled): implicated via orthology, IEA based on Htr7 (Rno)
- lgi4 (leucine-rich repeat LGI family member 4): implicated via orthology, IEA based on LGI4 (Hsa)
- mmp9.2 (matrix metallopeptidase 9 gene 2): marker via orthology, IEA based on Mmp9 (Rno)
- slc2a1 (solute carrier family 2 (facilitated glucose transporter), member 1): implicated via orthology, IEA based on SLC2A1 (Hsa)

Disease: childhood absence epilepsy
A childhood electroclinical syndrome that is characterized by brief and frequent absence seizures in children with age of onset between four and ten years.
Identifier: DOID:1825
Synonyms: akinetic petit mal; atonic absence seizure; atypical absence epilepsy; childhood absence epilepsies; minor epilepsies; Minor Epilepsy
Parent terms: is a childhood electroclinical syndrome
